SF3B4 (Homo sapiens): relations recorded in curated interaction databases

SF3B4 interacts with ABL1 (IntAct) [PMID 17474147]; ACAA1 (BioGRID) [PMID 22939629]; ACAA2 (BioGRID) [PMID 22939629]; ACBD6 (BioGRID) [PMID 35831314]; ACTC1 (BioGRID) [PMID 30890647]; ALYREF (BioGRID) [PMID 22939629]; ANAPC10 (HPRD) [PMID 15456888, 16055720]; AP2M1 (HPRD) [PMID 16189514]; APBB1 (BioGRID/HPRD) [PMID 16055720]; API5 (BioGRID) [PMID 27684187]; ARID1A (HPRD) [PMID 16055720]; ARMC7 (IntAct) [PMID 33509932]; ATF1 (BioGRID) [PMID 25192599]; ATXN1 (HPRD) [PMID 16713569]; AURKB (BioGRID) [PMID 31586073]; BAG3 (IntAct/BioGRID) [PMID 23824909, 25416956, 32296183]; BAG4 (BioGRID) [PMID 34133714]; BAIAP2 (IntAct/BioGRID) [PMID 25416956]; BAP1 (BioGRID) [PMID 35446349]; BCAS2 (IntAct/BioGRID) [PMID 22365833]; BMPR1A (BioGRID/HPRD) [PMID 15351706]; BRD4 (BioGRID) [PMID 35987950]; BRD7 (BioGRID) [PMID 30940648]; BUD13 (IntAct) [PMID 33509932]; BZW1 (BioGRID) [PMID 35831314].
SF3B4 interacts with C1orf35 (BioGRID) [PMID 24981860]; CAND1 (IntAct/BioGRID) [PMID 21145461]; CCDC97 (IntAct/BioGRID) [PMID 28514442, 33961781]; CCNF (BioGRID) [PMID 33729478]; CCNT1 (IntAct/BioGRID) [PMID 24981860]; CCT2 (HPRD) [PMID 16055720]; CCT4 (HPRD) [PMID 16055720]; CCT7 (HPRD) [PMID 16055720]; CD2BP2 (IntAct/BioGRID) [PMID 15105431, 34133714]; CDC5L (IntAct/BioGRID) [PMID 11101529, 33509932, 35831314]; CHERP (IntAct/BioGRID/HPRD) [PMID 12234937, 22365833, 35831314]; CIT (BioGRID) [PMID 31586073]; COLEC10 (HPRD) [PMID 16236267]; COPE (BioGRID) [PMID 26344197]; COPS5 (IntAct/BioGRID) [PMID 21145461]; COPZ1 (BioGRID) [PMID 35271311]; CPSF7 (BioGRID) [PMID 24981860, 34133714]; CRIPT (IntAct) [PMID 33509932]; CRNKL1 (IntAct/BioGRID) [PMID 33509932, 35831314]; CRTAP (BioGRID) [PMID 35271311]; CSNK1D (BioGRID) [PMID 24981860]; CSNK2A2 (BioGRID) [PMID 35271311]; CTNNBL1 (BioGRID) [PMID 35831314]; CTTN (BioGRID) [PMID 24981860, 34133714]; CUL1 (IntAct/BioGRID) [PMID 21145461].
SF3B4 interacts with CUL3 (IntAct/BioGRID) [PMID 21145461]; CUL7 (BioGRID) [PMID 31343991]; CWC15 (IntAct/BioGRID) [PMID 22939629, 33509932, 35831314]; CWC22 (IntAct) [PMID 33509932]; CWC27 (IntAct) [PMID 33509932]; CWF19L2 (IntAct/BioGRID) [PMID 25416956, 32296183]; CYLD (BioGRID) [PMID 27591049]; DDX17 (IntAct/BioGRID) [PMID 22365833]; DDX42 (IntAct/BioGRID/HPRD) [PMID 12234937, 22365833, 24981860, 35271311, 35831314]; DDX46 (BioGRID) [PMID 35831314]; DHX15 (IntAct/BioGRID/HPRD) [PMID 12234937, 24304693, 29021621, 35831314]; DHX16 (IntAct) [PMID 33509932]; DMRTB1 (BioGRID) [PMID 34133714]; DNAJC8 (BioGRID/HPRD) [PMID 12234937, 35271311]; DOT1L (BioGRID) [PMID 35850772]; DYNC1H1 (BioGRID) [PMID 35831314]; EEF1A1 (BioGRID) [PMID 34133714]; EFTUD2 (IntAct/BioGRID) [PMID 22365833, 28515276, 33509932]; ESR1 (BioGRID) [PMID 23403292]; ESR2 (BioGRID) [PMID 29509190]; EWSR1 (BioGRID) [PMID 21988832, 24999758]; FARSB (BioGRID) [PMID 34133714]; FGF11 (BioGRID) [PMID 28027390]; FIP1L1 (BioGRID) [PMID 24981860]; FKBP1A (IntAct/BioGRID) [PMID 25416956].
SF3B4 interacts with FOXA1 (BioGRID) [PMID 27926873]; FRK (IntAct/BioGRID) [PMID 21516116, 25416956]; FUS (BioGRID) [PMID 25192599]; FYN (IntAct) [PMID 17474147]; FZR1 (BioGRID) [PMID 33306668]; GABARAPL2 (IntAct/HPRD) [PMID 16189514, 20562859]; GAS7 (HPRD) [PMID 16055720]; GCN1 (BioGRID) [PMID 35831314]; GLIPR1 (BioGRID) [PMID 23333597]; GPKOW (IntAct) [PMID 33509932]; GRB2 (IntAct/BioGRID) [PMID 17474147, 21988832]; H1-3 (BioGRID) [PMID 33961781]; H4C1 (BioGRID) [PMID 30804502]; H4C11 (BioGRID) [PMID 30804502]; H4C12 (BioGRID) [PMID 30804502]; H4C13 (BioGRID) [PMID 30804502]; H4C14 (BioGRID) [PMID 30804502]; H4C15 (BioGRID) [PMID 30804502]; H4C16 (BioGRID) [PMID 30804502]; H4C2 (BioGRID) [PMID 30804502]; H4C3 (BioGRID) [PMID 30804502]; H4C4 (BioGRID) [PMID 30804502]; H4C5 (BioGRID) [PMID 30804502]; H4C6 (BioGRID) [PMID 30804502]; H4C8 (BioGRID) [PMID 30804502].
SF3B4 interacts with H4C9 (BioGRID) [PMID 30804502]; HAPSTR1 (BioGRID) [PMID 35776542]; HBS1L (HPRD) [PMID 12234937]; HMG20B (BioGRID) [PMID 35831314]; HNF4A (BIND) [PMID 14988562]; HNRNPA1 (BioGRID) [PMID 35831314]; HNRNPA2B1 (BioGRID) [PMID 35831314]; HNRNPC (BioGRID) [PMID 35831314]; HNRNPD (IntAct/BioGRID) [PMID 22365833]; HNRNPF (IntAct/BioGRID) [PMID 22365833]; HNRNPH1 (IntAct/BioGRID) [PMID 22365833]; HNRNPM (BioGRID) [PMID 35831314]; HNRNPUL1 (IntAct/BioGRID) [PMID 22365833, 25416956]; HSPA1A (BioGRID) [PMID 32687490]; HSPA1B (BioGRID) [PMID 32687490]; HSPA7 (BioGRID) [PMID 32687490]; HSPA8 (BioGRID) [PMID 35831314]; HSPB7 (IntAct/BioGRID) [PMID 25416956]; HSPD1 (BioGRID/HPRD) [PMID 12234937, 35831314]; HTRA4 (IntAct/BioGRID) [PMID 31470122]; IFITM3 (HPRD) [PMID 10490618, 11500380, 12234937, 16055720]; ILF2 (BioGRID) [PMID 22939629, 35831314]; ILF3 (IntAct/BioGRID) [PMID 22365833, 22939629]; ISG15 (BioGRID) [PMID 16009940]; ITCH (HPRD) [PMID 16055720].
SF3B4 interacts with ITSN1 (IntAct/BioGRID) [PMID 18654987]; JUN (IntAct) [PMID 25609649]; KHDRBS2 (BioGRID) [PMID 34133714]; KIF14 (BioGRID) [PMID 31586073]; KIF20A (BioGRID) [PMID 31586073]; KIF23 (BioGRID) [PMID 31586073]; LARP7 (BioGRID) [PMID 26725010, 29845934]; LATS1 (BioGRID) [PMID 35941108]; LIN28A (IntAct) [PMID 34816099]; LRPAP1 (BioGRID) [PMID 24981860]; LRRK2 (IntAct) [PMID 31046837]; MAFB (BioGRID) [PMID 31822558]; MAPK9 (IntAct/BioGRID/HPRD) [PMID 16189514, 25416956, 32296183]; MAPT (IntAct) [PMID 26269332]; MEN1 (BioGRID) [PMID 35850772]; MEPCE (BioGRID) [PMID 29845934]; METTL14 (IntAct/BioGRID) [PMID 29507755]; METTL17 (IntAct/BioGRID) [PMID 25416956, 29892012]; MINDY4 (BioGRID) [PMID 29795372]; MIR1-1 (BioGRID) [PMID 28431233]; MIR106A (BioGRID) [PMID 28431233]; MIR106B (BioGRID) [PMID 28431233]; MIR107 (BioGRID) [PMID 28431233]; MIR10B (BioGRID) [PMID 28431233]; MIR128-1 (BioGRID) [PMID 28431233].
SF3B4 interacts with MIR128-2 (BioGRID) [PMID 28431233]; MIR138-1 (BioGRID) [PMID 28431233]; MIR138-2 (BioGRID) [PMID 28431233]; MIR141 (BioGRID) [PMID 28431233]; MIR145 (BioGRID) [PMID 28431233]; MIR155 (BioGRID) [PMID 28431233]; MIR15B (BioGRID) [PMID 28431233]; MIR16-1 (BioGRID) [PMID 28431233]; MIR16-2 (BioGRID) [PMID 28431233]; MIR17 (BioGRID) [PMID 28431233]; MIR18B (BioGRID) [PMID 28431233]; MIR19A (BioGRID) [PMID 28431233]; MIR19B1 (BioGRID) [PMID 28431233]; MIR19B2 (BioGRID) [PMID 28431233]; MIR200A (BioGRID) [PMID 28431233]; MIR200B (BioGRID) [PMID 28431233]; MIR200C (BioGRID) [PMID 28431233]; MIR205 (BioGRID) [PMID 28431233]; MIR20B (BioGRID) [PMID 28431233]; MIR21 (BioGRID) [PMID 28431233]; MIR221 (BioGRID) [PMID 28431233]; MIR222 (BioGRID) [PMID 28431233]; MIR25 (BioGRID) [PMID 28431233]; MIR29A (BioGRID) [PMID 28431233]; MIR29C (BioGRID) [PMID 28431233].
SF3B4 interacts with MIR31 (BioGRID) [PMID 28431233]; MIR34A (BioGRID) [PMID 28431233]; MIR34B (BioGRID) [PMID 28431233]; MIR34C (BioGRID) [PMID 28431233]; MIR363 (BioGRID) [PMID 28431233]; MIR429 (BioGRID) [PMID 28431233]; MIR451A (BioGRID) [PMID 28431233]; MIR7-3 (BioGRID) [PMID 28431233]; MIR9-1 (BioGRID) [PMID 28431233]; MIR92A1 (BioGRID) [PMID 28431233]; MIR92A2 (BioGRID) [PMID 28431233]; MIR93 (BioGRID) [PMID 28431233]; MIRLET7A1 (BioGRID) [PMID 28431233]; MIRLET7A2 (BioGRID) [PMID 28431233]; MIRLET7A3 (BioGRID) [PMID 28431233]; MIRLET7C (BioGRID) [PMID 28431233]; MIRLET7D (BioGRID) [PMID 28431233]; MIRLET7E (BioGRID) [PMID 28431233]; MIRLET7F1 (BioGRID) [PMID 28431233]; MIRLET7G (BioGRID) [PMID 28431233]; MIRLET7I (BioGRID) [PMID 28431233]; MPLKIP (BioGRID) [PMID 22939629]; MYC (BioGRID) [PMID 35013218]; MYCN (BioGRID) [PMID 35013218]; NCK1 (IntAct) [PMID 17474147].
SF3B4 interacts with NCK2 (IntAct/BioGRID/HPRD) [PMID 16189514, 25416956, 32296183]; NCL (BioGRID) [PMID 22939629]; NEK4 (IntAct/BioGRID) [PMID 25798074]; NF2 (BioGRID) [PMID 26549023]; NR2C2 (BioGRID) [PMID 30463901]; NRG1 (HPRD) [PMID 12234937]; NSRP1 (BioGRID) [PMID 24981860]; NUB1 (IntAct/BioGRID) [PMID 25416956]; NUPR1 (BioGRID) [PMID 32780723]; ODF2 (IntAct) [PMID 35709258]; OGT (BioGRID) [PMID 32994395]; OPTN (BioGRID) [PMID 33545068]; P3H1 (BioGRID) [PMID 35271311]; P4HA1 (BioGRID) [PMID 35271311]; PAIP1 (BioGRID) [PMID 26186194]; PHB1 (BioGRID) [PMID 27025967]; PHF5A (IntAct/BioGRID/HPRD) [PMID 12234937, 22939629, 24981860, 26344197, 33509932, 33961781 and 1 more]; PIP4K2A (BioGRID) [PMID 24981860]; PLEKHA4 (BioGRID) [PMID 31091453]; PLK4 (IntAct/BioGRID) [PMID 24981860]; PLRG1 (IntAct/BioGRID) [PMID 33509932, 35831314]; PPIL2 (IntAct) [PMID 33509932]; PPIL4 (BioGRID) [PMID 24981860]; PPP1CA (BioGRID) [PMID 35831314]; PPP1R10 (BioGRID) [PMID 24981860].
SF3B4 interacts with PPP1R16B (IntAct/BioGRID) [PMID 25416956, 31515488]; PPP4C (BioGRID) [PMID 35271311]; PPP4R2 (IntAct/BioGRID) [PMID 28330616, 35271311]; PPP4R3A (BioGRID) [PMID 35271311]; PRC1 (BioGRID) [PMID 31586073]; PRKDC (BioGRID) [PMID 35831314]; PRKN (BioGRID) [PMID 35256949, 35987950]; PRMT9 (IntAct/BioGRID) [PMID 25737013, 35271311]; PRPF19 (BioGRID) [PMID 35831314]; PRPF40A (BioGRID/HPRD) [PMID 16055720, 24981860]; PRPF6 (BioGRID) [PMID 34133714]; PRPF8 (IntAct/BioGRID) [PMID 22365833, 28515276, 33509932, 35831314]; PSMD14 (BioGRID) [PMID 30745168]; PSPC1 (BioGRID) [PMID 24981860]; PUF60 (BioGRID) [PMID 35831314]; QARS1 (IntAct/BioGRID) [PMID 32296183]; RAMAC (IntAct/BioGRID) [PMID 32296183]; RAPGEF3 (HPRD) [PMID 11500380, 16055720]; RBFOX2 (BioGRID) [PMID 34133714]; RBM10 (IntAct/BioGRID) [PMID 22365833, 26871637, 32296183]; RBM15B (BioGRID) [PMID 24981860]; RBM17 (BioGRID/HPRD) [PMID 12234937, 35271311, 35831314]; RBM25 (BioGRID) [PMID 24981860]; RBM39 (IntAct/BioGRID) [PMID 25416956, 28302793, 35271311]; RBM4 (IntAct/BioGRID) [PMID 22365833].
SF3B4 interacts with RBM48 (IntAct) [PMID 33509932]; RBMX (BioGRID) [PMID 22939629, 35831314]; RBMX2 (IntAct) [PMID 33509932]; RECQL4 (BioGRID) [PMID 29229926]; RIDA (BioGRID) [PMID 22939629]; RIOK1 (BioGRID) [PMID 21081503]; RNF113A (IntAct) [PMID 33509932]; RNF2 (BioGRID) [PMID 24457600]; RNF4 (BioGRID) [PMID 29180619]; RNU11 (BioGRID) [PMID 15146077]; RNU12 (BioGRID) [PMID 15146077]; RPP25 (IntAct/BioGRID) [PMID 32296183]; RPS19 (BioGRID) [PMID 33961781]; RPS2 (BioGRID) [PMID 26186194]; RPS6KA3 (IntAct/BioGRID) [PMID 31980649]; RRS1 (IntAct/BioGRID) [PMID 28514442, 33961781]; SCNM1 (IntAct) [PMID 33509932]; SEC24D (IntAct/BioGRID) [PMID 25416956]; SF1 (IntAct/BioGRID) [PMID 22365833]; SF3A1 (BioGRID/HPRD) [PMID 11500380, 12234937, 16055720, 22939629, 26344197, 35271311 and 1 more]; SF3A2 (IntAct/BioGRID/HPRD) [PMID 11500380, 12234937, 16055720, 17332742, 26344197, 35271311 and 1 more]; SF3A3 (BioGRID) [PMID 22939629, 35831314]; SF3B1 (IntAct/BioGRID/HPRD) [PMID 12234937, 16055720, 22939629, 26344197, 28541300, 33509932 and 2 more]; SF3B2 (BIND/IntAct/BioGRID) [PMID 7958871, 16189514, 22365833, 22939629, 24981860, 25416956 and 6 more]; SF3B3 (IntAct/BioGRID/HPRD) [PMID 11500380, 12234937, 16055720, 22939629, 26344197, 33509932 and 2 more].
SF3B4 interacts with SF3B5 (IntAct/BioGRID/HPRD) [PMID 12234937, 22939629, 33509932, 35271311, 35831314]; SF3B6 (IntAct/BioGRID/HPRD) [PMID 12234937, 22939629, 24981860, 26344197, 33509932, 35271311 and 1 more]; SFPQ (BioGRID) [PMID 34133714]; SLC4A1AP (BioGRID) [PMID 35271311]; SLIRP (BioGRID) [PMID 22939629]; SMARCC1 (HPRD) [PMID 16055720]; SMARCC2 (HPRD) [PMID 16055720]; SMARCE1 (HPRD) [PMID 16055720]; SMNDC1 (IntAct/BioGRID/HPRD) [PMID 12234937, 17353931, 35831314]; SNIP1 (IntAct) [PMID 33509932]; SNRNP200 (IntAct/BioGRID) [PMID 33509932, 35831314]; SNRNP40 (IntAct) [PMID 33509932]; SNRNP70 (BioGRID/HPRD) [PMID 11500380, 29802200, 35831314]; SNRPA (BioGRID) [PMID 35271311, 35831314]; SNRPA1 (IntAct/BioGRID/HPRD) [PMID 12234937, 22939629, 26186194, 28514442, 33961781]; SNRPB (IntAct/BioGRID/HPRD) [PMID 12234937, 33509932, 33961781, 35271311, 35831314]; SNRPB2 (BioGRID/HPRD) [PMID 12234937, 22939629, 33961781, 35271311]; SNRPC (BioGRID) [PMID 35271311]; SNRPD1 (IntAct/BioGRID/HPRD) [PMID 12234937, 33509932, 35831314]; SNRPD2 (IntAct/BioGRID/HPRD) [PMID 12234937, 22939629, 33509932, 35271311, 35831314]; SNRPD3 (IntAct/BioGRID/HPRD) [PMID 12234937, 33509932, 35831314]; SNRPE (IntAct/BioGRID/HPRD) [PMID 12234937, 28514442, 33509932, 33961781, 35831314]; SNRPF (IntAct/BioGRID) [PMID 28514442, 33509932, 33961781, 35271311]; SNRPG (IntAct/BioGRID/HPRD) [PMID 12234937, 28514442, 33509932, 33961781]; SNRPGP15 (IntAct) [PMID 28514442].
SF3B4 interacts with SNRPN (IntAct/BioGRID) [PMID 28514442, 33961781]; SNU13 (BioGRID) [PMID 22939629]; SNW1 (IntAct/BioGRID) [PMID 20467437, 33509932, 35831314]; SRPK3 (IntAct/BioGRID) [PMID 23602568]; SRPRB (BioGRID) [PMID 22939629]; SRRM1 (IntAct/BioGRID) [PMID 16159877, 33509932, 35831314]; SRRM2 (IntAct/BioGRID) [PMID 16159877, 22939629, 33509932]; SRSF1 (BioGRID/HPRD) [PMID 12234937, 35831314]; SRSF2 (BioGRID) [PMID 35831314]; SRSF3 (BioGRID) [PMID 33961781]; SRSF6 (IntAct/BioGRID) [PMID 22365833]; SS18L1 (IntAct/BioGRID/HPRD) [PMID 16189514, 25416956, 32296183]; SSBP1 (BioGRID) [PMID 22939629]; STAU1 (BioGRID) [PMID 23125841, 36232890]; STIP1 (BioGRID) [PMID 33239621]; STK19 (BIND/IntAct/HPRD) [PMID 14667819]; STOM (BioGRID) [PMID 22939629]; STYX (IntAct/BioGRID) [PMID 27880917]; SUZ12 (BioGRID) [PMID 24457600]; TACO1 (BioGRID) [PMID 24981860]; TAF1 (BIND) [PMID 12808131]; TBL2 (BioGRID) [PMID 22939629]; TCAF1 (IntAct/BioGRID/HPRD) [PMID 16189514, 21516116, 25416956, 32296183]; TCERG1 (BioGRID) [PMID 15456888]; TERF2 (BioGRID) [PMID 20811636].
SF3B4 interacts with TFG (IntAct/BioGRID) [PMID 32296183]; TFIP11 (BioGRID) [PMID 35831314]; TGM2 (IntAct/BioGRID) [PMID 26496610]; TIAL1 (BioGRID) [PMID 22939629]; TIMM13 (BioGRID) [PMID 22939629]; TLE5 (IntAct/BioGRID) [PMID 32296183]; TNIP2 (BioGRID) [PMID 27609421]; TOP2A (BioGRID) [PMID 35831314]; TRA2B (BioGRID) [PMID 35831314]; TRAF4 (IntAct/BioGRID) [PMID 32296183]; TRAP1 (HPRD) [PMID 12234937]; TRIM14 (BioGRID) [PMID 29053956]; TRIM25 (BioGRID) [PMID 29117863]; TRIM50 (BioGRID) [PMID 28431233]; TRIM67 (BioGRID) [PMID 36215168]; TTC33 (BioGRID) [PMID 35271311]; U2AF1 (HPRD) [PMID 11500380]; U2AF2 (BioGRID) [PMID 27720643, 35831314]; U2SURP (BioGRID/HPRD) [PMID 12234937, 35831314]; UBASH3A (IntAct/BioGRID) [PMID 25416956]; UBE2I (BioGRID) [PMID 22939629]; UBE4B (BioGRID) [PMID 22939629, 35996826]; UBQLN2 (BioGRID) [PMID 33277362]; UFL1 (BioGRID) [PMID 32807901]; VAPA (BioGRID) [PMID 22939629].
SF3B4 interacts with VDAC3 (BioGRID) [PMID 22939629]; VIRMA (BioGRID) [PMID 29507755]; WBP4 (IntAct/BioGRID/HPRD) [PMID 16055720]; WDR4 (IntAct) [PMID 35914814]; WDR77 (IntAct/BioGRID) [PMID 22365833]; WDR83 (IntAct/BioGRID) [PMID 22365833]; WWP2 (BioGRID) [PMID 31048545]; YBX1 (BioGRID) [PMID 35831314]; YTHDF1 (BioGRID) [PMID 22939629]; YY1 (BioGRID) [PMID 24981860]; ZC3H11A (BioGRID) [PMID 22939629]; ZC3H18 (BioGRID) [PMID 29298432]; ZCCHC10 (IntAct/BioGRID) [PMID 25416956]; ZNF3 (IntAct/BioGRID) [PMID 32296183]; ZNF346 (BioGRID) [PMID 33961781]; ZNF48 (IntAct/BioGRID) [PMID 32296183]; ZRANB1 (BioGRID) [PMID 35944360].
SF3B4 is in a complex with ACIN1 (CORUM) [PMID 12226669]; ALYREF (CORUM) [PMID 12226669]; AQR (CORUM) [PMID 12226669]; BCAS2 (CORUM) [PMID 11101529, 12226669]; BUD13 (IntAct/CORUM) [PMID 12226669, 14681455, 30765414, 31744343]; BUD31 (CORUM) [PMID 12226669]; BZW1 (CORUM) [PMID 11101529]; CACTIN (CORUM) [PMID 12226669]; CD2BP2 (CORUM) [PMID 12226669]; CDC40 (CORUM) [PMID 12226669]; CDC5L (CORUM) [PMID 11101529, 12226669]; CDK12 (CORUM) [PMID 12226669]; CFAP20 (CORUM) [PMID 12226669]; CHERP (CORUM) [PMID 12234937]; CIRBP (CORUM) [PMID 12226669]; CPSF6 (CORUM) [PMID 12226669]; CRNKL1 (CORUM) [PMID 12226669]; CTNNBL1 (CORUM) [PMID 12226669]; CWC15 (CORUM) [PMID 11101529, 12226669]; CWC22 (CORUM) [PMID 12226669]; DDX17 (CORUM) [PMID 12226669]; DDX23 (CORUM) [PMID 12226669]; DDX39B (CORUM) [PMID 12226669]; DDX3X (CORUM) [PMID 12226669]; DDX41 (CORUM) [PMID 12226669].
SF3B4 is in a complex with DDX42 (CORUM) [PMID 12234937]; DDX46 (IntAct/CORUM) [PMID 12226669, 12234937, 14681455, 30765414, 31744343]; DDX5 (CORUM) [PMID 12226669]; DHX15 (CORUM) [PMID 12226669, 12234937, 15146077]; DHX16 (CORUM) [PMID 12226669]; DHX38 (CORUM) [PMID 12226669]; DHX8 (CORUM) [PMID 12226669]; DHX9 (CORUM) [PMID 12226669]; DNAJC8 (CORUM) [PMID 12226669, 12234937]; DYNC1H1 (CORUM) [PMID 11101529]; EFTUD2 (CORUM) [PMID 12226669]; EIF4A3 (CORUM) [PMID 12226669]; ESS2 (CORUM) [PMID 12226669]; GCN1 (CORUM) [PMID 11101529]; HMG20B (CORUM) [PMID 12234937]; HSPA8 (CORUM) [PMID 11101529]; HSPD1 (CORUM) [PMID 12234937]; HTATSF1 (IntAct/CORUM) [PMID 12226669, 14681455, 30765414, 31744343]; IGF2BP3 (CORUM) [PMID 12226669]; IK (CORUM) [PMID 12226669]; ILF2 (CORUM) [PMID 11101529]; ISY1 (CORUM) [PMID 12226669]; LSM2 (CORUM) [PMID 12226669]; LSM3 (CORUM) [PMID 12226669]; LSM4 (CORUM) [PMID 12226669].
SF3B4 is in a complex with LSM6 (CORUM) [PMID 12226669]; LSM7 (CORUM) [PMID 12226669]; LUC7L3 (CORUM) [PMID 12226669]; MAGOH (CORUM) [PMID 12226669]; MFAP1 (CORUM) [PMID 12226669]; MOV10 (CORUM) [PMID 12226669]; MTREX (CORUM) [PMID 12226669]; NCBP1 (CORUM) [PMID 12226669]; NCBP2 (CORUM) [PMID 12226669]; NUDT21 (CORUM) [PMID 12226669]; PABPC1 (CORUM) [PMID 12226669]; PAXBP1 (CORUM) [PMID 12226669]; PDCD7 (CORUM) [PMID 15146077]; PHF5A (IntAct/CORUM) [PMID 12234937, 14681455, 27720643, 30765414, 31744343, 32140746]; PLRG1 (CORUM) [PMID 11101529, 12226669]; PPIE (CORUM) [PMID 12226669]; PPIH (CORUM) [PMID 12226669]; PPIL1 (CORUM) [PMID 12226669]; PPIL2 (CORUM) [PMID 12226669]; PPIL3 (CORUM) [PMID 12226669]; PPM1D (CORUM) [PMID 11101529]; PPM1G (CORUM) [PMID 12226669]; PPP1CA (CORUM) [PMID 11101529]; PPWD1 (CORUM) [PMID 12226669]; PRKDC (CORUM) [PMID 11101529].
SF3B4 is in a complex with PRP4K (CORUM) [PMID 12226669]; PRPF18 (CORUM) [PMID 12226669]; PRPF19 (CORUM) [PMID 11101529, 12226669]; PRPF3 (CORUM) [PMID 12226669]; PRPF31 (CORUM) [PMID 12226669]; PRPF4 (CORUM) [PMID 12226669]; PRPF40A (CORUM) [PMID 12226669]; PRPF6 (CORUM) [PMID 12226669]; PRPF8 (CORUM) [PMID 12226669, 15146077]; PUF60 (CORUM) [PMID 12226669, 12234937]; RBM15 (CORUM) [PMID 12226669]; RBM17 (CORUM) [PMID 12226669, 12234937]; RBM22 (CORUM) [PMID 12226669]; RBM25 (CORUM) [PMID 12226669]; RBM39 (CORUM) [PMID 12226669]; RBM8A (CORUM) [PMID 12226669]; RBMX (CORUM) [PMID 11101529]; RBMX2 (IntAct) [PMID 14681455, 30765414, 31744343]; RNPC3 (CORUM) [PMID 15146077]; RNPS1 (CORUM) [PMID 12226669]; SART1 (CORUM) [PMID 12226669]; SCAF8 (CORUM) [PMID 11101529]; SF1 (CORUM) [PMID 12226669]; SF3A1 (IntAct/CORUM) [PMID 12226669, 12234937, 14681455, 30765414, 31744343]; SF3A2 (IntAct/CORUM) [PMID 12226669, 12234937, 14681455, 30765414, 31744343].
SF3B4 is in a complex with SF3A3 (IntAct/CORUM) [PMID 12226669, 12234937, 14681455, 30765414, 31744343]; SF3B1 (IntAct/CORUM) [PMID 11101529, 12226669, 12234937, 14681455, 15146077, 27720643 and 3 more]; SF3B2 (IntAct/CORUM) [PMID 11101529, 12226669, 12234937, 14681455, 15146077, 27720643 and 3 more]; SF3B3 (IntAct/CORUM) [PMID 12226669, 12234937, 14681455, 15146077, 27720643, 30765414 and 2 more]; SF3B5 (IntAct/CORUM) [PMID 12234937, 14681455, 15146077, 27720643, 30765414, 31744343 and 1 more]; SF3B6 (IntAct/CORUM) [PMID 12226669, 12234937, 14681455, 15146077, 27720643, 30765414 and 2 more]; SFI1 (CORUM) [PMID 11101529]; SFPQ (CORUM) [PMID 11101529]; SLU7 (CORUM) [PMID 12226669]; SMNDC1 (CORUM) [PMID 12226669, 12234937]; SMU1 (CORUM) [PMID 12226669]; SNIP1 (IntAct) [PMID 14681455, 30765414, 31744343]; SNRNP200 (CORUM) [PMID 12226669]; SNRNP25 (CORUM) [PMID 15146077]; SNRNP27 (CORUM) [PMID 12226669]; SNRNP35 (CORUM) [PMID 15146077]; SNRNP40 (CORUM) [PMID 12226669]; SNRNP48 (CORUM) [PMID 15146077]; SNRNP70 (CORUM) [PMID 12226669]; SNRPA (CORUM) [PMID 11101529, 12226669]; SNRPA1 (IntAct/CORUM) [PMID 11101529, 12226669, 12234937, 14681455, 30765414, 31744343]; SNRPB (IntAct/CORUM) [PMID 12226669, 12234937, 14681455, 15146077, 30765414, 31744343]; SNRPB2 (IntAct/CORUM) [PMID 12226669, 12234937, 14681455, 30765414, 31744343]; SNRPC (CORUM) [PMID 12226669]; SNRPD1 (IntAct/CORUM) [PMID 11101529, 12226669, 12234937, 14681455, 15146077, 30765414 and 1 more].
SF3B4 is in a complex with SNRPD2 (IntAct/CORUM) [PMID 11101529, 12226669, 12234937, 14681455, 15146077, 30765414 and 1 more]; SNRPD3 (IntAct/CORUM) [PMID 11101529, 12226669, 12234937, 14681455, 15146077, 30765414 and 1 more]; SNRPE (IntAct/CORUM) [PMID 12226669, 12234937, 14681455, 15146077, 30765414, 31744343]; SNRPF (IntAct/CORUM) [PMID 12226669, 12234937, 14681455, 15146077, 30765414, 31744343]; SNRPG (IntAct/CORUM) [PMID 12226669, 12234937, 14681455, 15146077, 30765414, 31744343]; SNU13 (CORUM) [PMID 12226669]; SNW1 (CORUM) [PMID 12226669]; SPEN (CORUM) [PMID 12226669]; SRRM1 (CORUM) [PMID 11101529, 12226669]; SRRM2 (CORUM) [PMID 12226669]; SRRT (CORUM) [PMID 12226669]; SRSF1 (CORUM) [PMID 11101529, 12226669, 12234937]; SRSF11 (CORUM) [PMID 12226669]; SRSF2 (CORUM) [PMID 11101529, 12226669]; SRSF3 (CORUM) [PMID 12226669]; SRSF4 (CORUM) [PMID 12226669]; SRSF5 (CORUM) [PMID 12226669]; SRSF6 (CORUM) [PMID 12226669]; SRSF7 (CORUM) [PMID 12226669]; SRSF9 (CORUM) [PMID 12226669]; SYF2 (CORUM) [PMID 12226669]; TCERG1 (CORUM) [PMID 12226669]; TCF4 (CORUM) [PMID 11101529]; TFIP11 (CORUM) [PMID 12226669]; THOC1 (CORUM) [PMID 12226669].
SF3B4 is in a complex with THOC2 (CORUM) [PMID 12226669]; THOC3 (CORUM) [PMID 12226669]; THOC5 (CORUM) [PMID 12226669]; THOC6 (CORUM) [PMID 12226669]; THOC7 (CORUM) [PMID 12226669]; TOP2A (CORUM) [PMID 11101529]; TRA2B (CORUM) [PMID 12226669]; TRAP1 (CORUM) [PMID 12234937]; TRIR (CORUM) [PMID 12226669]; TXNL4A (CORUM) [PMID 12226669]; U2AF1 (CORUM) [PMID 12226669, 12234937]; U2AF2 (CORUM) [PMID 12226669, 12234937]; U2SURP (CORUM) [PMID 12226669, 12234937]; USP39 (CORUM) [PMID 12226669]; VIRMA (CORUM) [PMID 12226669]; WBP11 (CORUM) [PMID 12226669]; WTAP (CORUM) [PMID 12226669]; XAB2 (CORUM) [PMID 12226669]; YBX1 (CORUM) [PMID 15146077]; ZCRB1 (CORUM) [PMID 15146077]; ZMAT5 (CORUM) [PMID 15146077]; ZNF207 (CORUM) [PMID 12226669]; ZRSR2 (CORUM) [PMID 15146077].